# camptodactyly-tall stature-scoliosis-hearing loss syndrome

Organism: Rattus norvegicus
Source: Rat Genome Database disease ontology annotations
Evidence codes: ISO sequence orthology

A syndrome characterized by camptodactyly, tall stature, scoliosis, and hearing loss that has material basis in partial loss of function in the FGFR3 gene on chromosome 4p16.

Genes annotated directly (1):
- Fgfr3 (fibroblast growth factor receptor 3): ISO from CTD; ISO from OMIM; ISO from ClinVar PMID:10

Identifier: DOID:0111160
Synonyms: camptodactyly, tall stature, and hearing loss syndrome; CATSHLS; CATSHL syndrome; FGFR3-RELATED CATSHL SYNDROME
Parent terms: is a autosomal genetic disease; is a bone development disease; is a syndrome; is a Hearing Loss; is a Congenital Hand Deformities
